Organism: Rattus norvegicus
Source: Gene Ontology annotations
Aspect: molecular function
Evidence codes: IEA electronic annotation

Genes annotated directly (1):
- Rida (reactive intermediate imine deaminase A): enables, IEA

GO term: 2-iminobutanoate/2-iminopropanoate deaminase activity
Catalyzes the hydrolytic deamination of imine intermediates formed by several types of pyridoxal-5'-phosphate-dependent dehydratases, such as EC 4.3.1.19 and EC 4.3.1.17.
Identifier: GO:0120241
Parent terms: is a deaminase activity
Child terms with annotated genes: 2-iminobutanoate deaminase activity (1); 2-iminopropanoate deaminase activity (1)
